Gene list: malate metabolic process (GO:0006108)
Species: Drosophila melanogaster
Database: FlyEnrichr library GO Biological Process GeneRIF Predicted zscore
Set type: genes predicted for the term from their co-expression with genes already linked to it

Genes (54):
fbl, Oda, GstO2, Gpdh1, Nha2, pug, Sap-r, Iris, Pdxk, cry, Mtpbeta, LpR1, Gnmt, Pink1, glob1, ea, Idgf4, CG6178, scu, Atg9, Prx3, Stim, D2hgdh, Gk1, pix,
bgm, Tps1, Idh, nec, Acer, modSP, whd, Fdh, eas, Scsalpha1, loqs, DNaseII, tsl, HDAC6, Indy, Desat1, mino, Alas, elgi, Adh, Acsl, Tctp, CrzR, SPE, ACC,
cact, Aldh, v, Eno
